GO term: terminal cisterna lumen
Species: Mus musculus
Database: Gene Ontology annotations
Description: The region between the inner and outer lipid bilayers of the terminal cisterna envelope. This space is enriched in calsequestrin.
Identifier: GO:0014804
Parent terms: is a sarcoplasmic reticulum lumen; part of terminal cisterna
Aspect: cellular component
Evidence codes: IEA electronic annotation; ISO sequence orthology

Genes annotated directly (1):
- Casq1 (calsequestrin 1): located in, ISO; IEA
